# DiGeorge Syndrome

Organism: Homo sapiens
Source: Enrichr library DisGeNET
Set type: genes associated with a disease
Resource: https://www.disgenet.org

Genes (73):
DGCR6L, KAT6A, CELF2, SCZD12, DGCR, DERL3, CECR7, HIRA, DOCK1, CRKL, MIR185, VEGFA, DGS2, HOXA3, ALDH1A2, ALB, APOL1, SIX1, CHRNA7, NKX2-6, LAMC1, IL2, NDST1, TBX1, LZTR1,
TGFBR2, RREB1, GSC2, SLC25A1, PRDM9, ZAP70, DGCR8, DVL1P1, ZNF74, FOXN1, PRODH, SEPTIN5, DGCR6, FGF8, GP1BB, BCR, PKP4, GNB1L, JMJD1C, SYVN1, BCL2L1, RAC2, PLXND1, TBX5, COMT,
ESS2, DGCR5, MLST8, TJP1, CHRD, DGCR2, ARSA, DICER1, BCRP2, CDC45, CHD7, CDR3, UFD1, CIC, CD27, SHH, EYA1, CTNNB1, CECR2, SEC24C, ARVCF, ZNF366, SPECC1L
